Organism: Homo sapiens
Source: Rat Genome Database disease ontology annotations
Evidence codes: IAGP association of genotype and phenotype; ISS sequence or structural similarity

Genes annotated directly (1):
- ACTA1 (actin alpha 1, skeletal muscle): IAGP from ClinVar; IAGP from OMIM; IAGP from ClinVar PMID:10508519; 16 more

Disease: nemaline myopathy 3
A nemaline myopathy that has material basis in homozygous, compound heterozygous, or heterozygous mutation in the ACTA1 gene on chromosome 1q42.
Identifier: DOID:0110927
Synonyms: autosomal dominant typical congenital myopathy 2A; congenital myopathy 2A; NEM3; NEM3 MYOPATHY, ACTIN, CONGENITAL, WITH EXCESS OF THIN MYOFILAMENTS,; nemaline myopathy 3, autosomal dominant or recessive; nemaline myopathy caused by mutation in the alpha-actin gene
Parent terms: is a autosomal recessive disease; is a nemaline myopathy
